Organism: Homo sapiens
Source: Enrichr library Rummagene kinases
Set type: gene sets mined from supplementary tables of open-access papers
Resource: https://rummagene.com/

Genes (17):
VCP, VCAM1, HDAC1, HSPA1A, H3C13, H2AX, EP300, PARP1, NUCLEOLIN, H3C15, PPP1CA, FN1, FBXW11, H3C2, HDAC2, VHL, H3C14

Set: PMC6255815-41598 2018 35791 MOESM8 ESM.xlsx-工作表1-SRPK2 SRPK2
Study: PMC6255815
